positive regulation of DNA damage response, signal transduction by p53 class mediator
Xenopus laevis, Gene Ontology annotations

Any process that activates, maintains or increases the rate of the cascade of processes induced by the cell cycle regulator phosphoprotein p53, or an equivalent protein, in response to the detection of DNA damage.

Identifier: GO:0043517
Synonyms: positive regulation of p53 induced by DNA damage response; up regulation of DNA damage response, signal transduction by p53 class mediator; up-regulation of DNA damage response, signal transduction by p53 class mediator; upregulation of DNA damage response, signal transduction by p53 class mediator
Parent terms: is a regulation of DNA damage response, signal transduction by p53 class mediator; is a positive regulation of signal transduction by p53 class mediator
Regulates: positively regulates DNA damage response, signal transduction by p53 class mediator
Aspect: biological process
Evidence codes: IEA electronic annotation

Genes annotated directly (1):
- eef1e1.L (eukaryotic translation elongation factor 1 epsilon 1 L homeolog): acts upstream of or within, IEA
